chr1 198858873 198859153
Homo sapiens, miEAA, miRBase Cluster precursor

microRNAs (2):
hsa-mir-181a-1 hsa-mir-181b-1
